Pathway: Glycogenosis, Type IC
Species: Mus musculus
Database: PathWhiz, Enrichment Map gene sets
Identifier: PW122118
Note: members projected from human orthologs

Genes (14):
Aldoa Eno1b Fbp1 G6pc1 Galm Gpi1 Hk2 Mdh2 Mpc1 Pank4 Pck1 Pgam2 Slc25a11 Tpi1
